regulation of membrane depolarization during cardiac muscle cell action potential (GO:1900825)
Mus musculus, miEAA, GO Annotations indirect mature

microRNAs (10):
mmu-miR-144-3p, mmu-miR-16-1-3p, mmu-miR-466f-3p, mmu-miR-466q, mmu-miR-467f, mmu-miR-503-3p, mmu-miR-669c-3p, mmu-miR-672-3p, mmu-miR-7212-3p, mmu-miR-8118
